Set: pineal body
Species: Homo sapiens
Database: Harmonizome dataset Allen Brain Atlas Prenatal Human Brain Tissue Gene Expression Profiles
Description: A small, cone-shaped organ in the brain of most vertebrates that secretes the hormone melatonin. (BRENDA Tissue and Enzyme Source Ontology, BTO_0001067)
Set type: tissue
Association: gene-tissue associations by differential expression of gene across tissues
Measurement: gene expression by microarray

High expression (1642):
CFB, PTPN18, GCNT4, CHMP4C, CITED4, TYR, DCT, IGLL1, CTSK, NTN5, STRA6, PLD1, COL9A2, COL9A1, RPS4Y2, HACL2, ITGB7, KRT8P41, TEAD3, DROSHA, OBSL1, DENND1B, ACY1, DSCR8, HPSE2,
HSD17B2, TBC1D9B, CEBPA, FIRRE, EDN2, NUP93, PLSCR3, KRT8, WNT2B, TSPAN32, FZD1, SLC24A5, TIMP3, PLOD1, CACNA2D4, ANGEL1, GSTP1, SLC19A2, SHBG, PGPEP1L, PXDN, MYOZ1, P3H2, ADAMTS18, RBP3,
ACRBP, CNDP1, STAP2, MYL5, KRT8P45, B3GNT9, PMEL, GLIS1, CUBN, IGLL3P, CA13, C3orf22, KCNJ2-AS1, ADAMTSL1, STGC3, PATJ, UNC45A, SLC39A4, REN, ALPK2, MYEF2, ADH1A, TFPI2, KREMEN1, TTN,
CPT1B, BACE2, TMT1B, PDIA6, MAGEA2, SLC26A4, MEGF6, PDE6B, IL11RA, P3H3, NR1H3, EIF2AK4, SLC22A16, RLBP1, IZUMO2, VEGFD, SLC50A1, CKM, AMHR2, ACP5, TFEC, GZMK, IFRD2, SH3TC1, C1QTNF6,
MYOC, ID3, NTPCR, CRYBG1, ATP6V1G3, IMPG2, SLC1A7, HTRA3, CAPN2, AANAT, CLDN19, FAM138F, GBP1, GBP7, GBP5, GBP4, GNGT1, JAG1, ADH1C, BMP4, NEURL2, TSPAN9, MDK, PLAGL2, SPSB1,
CLEC18B, NGF, CLEC18A, P3H1, ENPP3, ATF6, FBXL19-AS1, CLN8, LINC00938, CNTNAP5, RNF183, CERS4, ESD, BMP3, TMIGD2, F10, REG3G, BSG, DAPL1, SLC5A10, ARHGEF19, APCDD1, MPP4, GNB3, ATP9B,
SAMD11, LTBP2, ABCC1, FLII, METTL21A, MAN2A2, LSR, CYB561A3, AOPEP, NAT9, GDE1, PHKA2, SRPRA, NUDT22, ADAM12, CNPY2, SYNPO2, LOC642943, ELP4, SOD2, FBN2, ASTN1, ESPNL, KRTCAP2, SCAND2P,
FCGRT, LTA4H, SCRN2, SCGB3A1, POGLUT2, ANKRD65, NRL, TSKU, ZNF185, PRDX6, MYO9B, PIGO, CALHM2, IPO4, CPO, TM9SF4, SMAD6, RRAS, ABHD14B, PYCARD, SCARB1, ACADVL, CARD9, P3H4, CCDC17,
CPXM1, ASS1, P2RX4, C1RL, RD3, APRT, DERL2, ZDHHC4, SLC46A3, PGRMC2, AGPAT2, CSKMT, SERPINF1, ELAC2, FBXO33, BRAT1, RAB34, LOC149351, MAPKAPK3, EPOR, FIGNL2, SEMA3B, STT3A, GALT, APOE,
NAALADL1, PTGIR, KRT18P65, C22orf31, ARHGAP6, SDF4, PKDCC, MALT1, ACTMAP, MREG, TOR4A, GALNT10, KRT10-AS1, PSD4, ROM1, HSD17B14, GPR18, TGDS, BCAP31, LRRN2, LGALS3BP, RPS4Y1, ABCA7, ARHGEF40, TRMT112,
PDIA3, SPTBN5, KRT18, GZMA, C16orf86, KCNE3, CDH6, MMP2, SGSH, TMEM80, ADAMTS1, TRAM2, RSRP1, SLC2A1, MAMDC2, GSTT1, ANKHD1-EIF4EBP3, TMC5, GPR180, MMRN1, EFEMP2, ATRAID, KATNIP, AMBP, SMAD3,
RHPN2P1, OGFOD3, HSD17B8, RNASEH2C, SLC35A4, YBX3, DSC1, DDRGK1, OAF, PLEKHH3, NBPF4, LZTS2, PLEKHG4, ARL6IP4, ARSG, COX14, SNX8, ODC1, TMEM129, PERP, CD276, LOC100049716, ACSF2, HEBP1, POLR2G,
FGG, SAMD5, MTA3, SYNGR2, DHRSX, NLRX1, GYS1, CAD, FBXO17, TMEM132C, PUS10, SEPTIN6, TRIM51EP, CTNNAL1, PRDM1, TCTN3, LTBR, SLC35H1, KDELR1, B4GALT1, DENND3, NECTIN2, CD40, TRIM51G, CYREN,
BBS1, TMEM161A, AIFM2, JCHAIN, SELENBP1, WDR83OS, SCARF1, NUDT8, TIMP2, DHRS1, FZD10, CCDC134, CPAMD8, TAMALIN, TMPRSS4, HOMEZ, HIBADH, TNFRSF14, PPFIBP2, UAP1L1, SLX9P1, MANF, HHIPL2, TNFSF13, MFAP2,
SLC16A5, CERS2, TMEM248, RPH3AL, SMARCD2, VSIG10, DPAGT1, ZSCAN25, TMEM35B, ELOVL1, GPR143, ZBED3, WNT4, TP53TG1, CD44, PER3, QPRT, BCHE, PHF8, TM9SF1, REEP6, PDIA3P1, ERLIN2, EFCAB3, SLC25A34,
EVA1C, CLCN2, CLCN5, GPC6, WFIKKN2, DPYD, MITF, KDELR3, E2F8, TIMP1, IFI35, SYNGR1, ACTC1, PCAT4, TNFRSF19, LOXL1, EFNA4, RILPL1, EFCAB5, AGA, HCG22, RHCG, LDLRAP1, FKBP2, DOCK10,
BEND7, ARHGAP17, UTRN, HMGCL, CYB5R2, SNRPD3, ASB13, OR7E156P, TRIM51, PABIR1, RHOJ, MXRA5, CD82, AEBP1, GALK1, CHST14, AQP3, CABS1, RANBP10, BRINP2, LAMP1, APOBEC3F, JAM2, AKT2, GRN,
TMEM220, CILP, GGA2, GCN1, ACCS, COX11, H6PD, SLIT2, PIGT, LRP10, UBE3B, TTC17, GPX7, NR6A1, KYNU, RAMP3, SYMPK, EXT2, CFI, KCNJ2, NOX4, DNAJC14, ACOX2, NR1D1, GM2A,
PDIA4, CA14, APOC1, ABCD1, SIL1, AHCY, DISP1, EFHD1, IGFBP7, SMPD1, IGFN1, CD1D, SLIT3, DDX19A, FAXDC2, SULT1C2, PIGG, LOC441204, HLA-H, KRT18P55, STAT6, RORB, TMEM134, SEC31A, NMNAT1,
TRPM3, ABCC3, BST2, CRIP1, ELK3, TNFRSF1A, LMCD1, ANGPTL4, PLEKHG7, LOC100129291, RIPPLY1, TMEM59, TRABD2B, CYTL1, SLX9, SLC19A1, GSG1, FBP2, TSLP, GLB1, CORIN, FOLR3, FOLR1, REG3A, HSPB6,
SLC34A2, CTAGE9, RSPO1, PROS1, ESM1, SLC2A4, SELENOV, CLIC6, CLDN3, GSDMD, WNT1, PAXIP1-AS2, FAM151A, HLA-DQA1, AQP1, OR2A9P, KTN1-AS1, NECAB1, DCBLD2, ART4, ATP7B, MR1, TMEM179B, PAX3, LMF1,
OPLAH, GNG13, SLC3A2, PTPN13, RETSAT, OTX2, CTAGE11P, TMED6, CLPSL2, ROMO1, LRP5, PRSS50, LLGL2, TPM2, TMEM63A, LGMN, TSEN54, HEXB, PPT2, SLC6A8, PARP3, ASPSCR1, SERPING1, AP3B1, DDIT4L,
APOO, ARMCX6, RHOXF2B, DENND2B, FAHD2A, EMP3, CCDC9B, FXYD5, ACOT11, EYA4, TRIM45, CHRNB1, FLNB, CSTB, KIAA2013, GGTLC2, GSTK1, CEBPG, SCAMP1-AS1, IGFBP1, SMPDL3B, NCSTN, TRIP6, HLA-DMA, HNRNPM,
MCC, SMO, EPAS1, GSTM5, FLT3LG, ZNF394, APOC3, KAZALD1, SLFN13, BMP7, UNC5B, MARVELD1, ANTXR1, SERF2, FABP12, TXNDC11, CALCOCO2, MICA, NPC2, CRELD2, HSBP1L1, CRIPTO3, STIM1, TMEM150A, NEU1,
PRECSIT, TLX2, TMEM79, NFE2L1, RECQL5, TPD52L1, PLBD1, RAMP2, CDON, HLA-DOA, GGT5, FGF14-AS2, VCL, COL14A1, WLS, HYAL1, LOC100270746, MAP7, CTNNA1, HKDC1, NHLRC1, SLC33A2, LOC100288911, SDK2, TMEM238,
SDF2L1, MYO1C, SEC14L2, PCOTH, GPX8, HLA-A, ZNF581, GXYLT2, AK2, IFI30, PYGM, EIF2D, PRAP1, CHID1, COL5A1, TLCD4, FRZB, EVA1A, SLC49A3, ANXA7, C5orf46, ZSCAN22, CAVIN3, ITGB4, CLYBL,
ABHD4, ADAM28, DSP, BEST2, DIO3, PDPR, GBGT1, CMTM5, CASP5, PSKH1, CXCL13, CYP4V2, MYH9, CLEC11A, SERPINH1, JPT2, P4HB, CTSH, ALG3, CDC14A, GLG1, LMAN2, MMP14, MYO5C, MXD4,
SPRYD4, PTGDS, SLC15A4, XKR7, F11R, NET1, MSI2, SLC39A13, MRPL43, CHCHD5, AHSG, CA4, NDUFAF3, AFF1, PTK7, YIF1A, CHKB, GJA9, LAMA5, C15orf62, ART5, OR7E24, LOC100272217, CYBA, MMACHC,
TMEM260, EML4, TGM1, CYP11A1, LAMC1, REPIN1, OPA3, POM121L8P, TXNDC5, PDE8A, CLN5, UST, NFKBIA, PCARE, WNT8B, CALCB, CLIC3, SLC35F6, ZFYVE16, ARSA, XRCC1, CLCNKB, MRO, CTPS2, TEX19,
ARAP1, OSBPL1A, SLC26A7, CD81, SPEN-AS1, FBN1, ATE1, STAT2, SIGLEC15, CRIM1, DIO3OS, PCDH18, CEACAM16, C4A, EPHA7, HVCN1, DPM3, EEIG1, CTSLP6, GEMIN4, RGN, APOBEC3G, OXER1, CD63, PRTG,
HLA-K, EVC, LXN, GRM6, ETS1, CRTC2, TTLL3, TAFA3, SIGLEC12, GNG11, AKR7L, SLC35G1, MATN2, SLC38A10, FPGS, RGPD8, SAA4, CYP27A1, RNF135, SSH3, GMPR2, SWI5, CCDC140, APEH, NUDT4,
SUSD6, C1orf56, MZB1, OR7E36P, PAN2, PPIAL4A, LAMP2, ZNRD2, FHOD1, DNAJB11, CD177, TNFRSF18, SPSB4, NAALADL2, SOD3, SYTL4, SPX, TEX264, MGST2, ANXA11, CALR, LOC100131315, VIRMA, GJC3, RAB38,
SQSTM1, LRCOL1, TMED4, RNASET2, GGCX, IDUA, EPHX2, TAF12, CLDN1, KDSR, YME1L1, SPATA20, NLRP3, GOLGB1, GRHL3, PTGR1, KASH5, SLC6A10PB, TM4SF18, AMT, PDCD4-AS1, DPP7, FREM2, RNH1, DMXL1,
TTC7A, CLDND1, C1orf35, ACAA2, ISYNA1, JADE2, RHBDD3, RAPGEF3, CTBS, H2AJ, CASP4, COL6A1, HES4, OR2A20P, FER1L5, CLU, COL18A1, COLGALT2, PDGFRL, MTMR12, JMJD4, ORAI3, DIO2, CRELD1, PCDHGB1,
OLFML1, SH3BP1, ZNF317, LMAN2L, INVS, PLCB3, FUOM, NKX3-1, PHLDB3, PPIB, ZNF219, TMEM184C, SPAG4, COMT, NBR2, TYRP1, NFKB1, LAMB2, EXTL3, PRSS30P, PIP, SLC45A2, PKM, AKR7A2, TOMM6,
MAN1A1, CD74, SERTAD3, CP, SHC1, FKBP5, CNGB3, NUPR1, FOXI2, OGFOD2, SRP14, MEOX2, SPACA1, COG8, BAMBI, LAMB1, IDI1, IRAK1, MORC4, IGDCC4, CAMP, DCN, MRPL48, SGCA, PLEKHA4,
CALCA, GRIN2C, MXRA8, SCUBE2, BTC, SLCO2A1, SAPCD1, TMEM147, SPNS3, HLA-DPA1, GPR65, CCN3, CIRBP, LRPAP1, ALB, RBPMS, PLEC, RWDD3, NMNAT3, RAB3IL1, SLC7A6, APH1B, CYB5R1, EIF4E2, PRRX1,
TMEM38B, SLC39A8, LIM2, CTSL3P, CTSL, GATAD1, SLC45A4, SLITRK6, CAPN3, SDR42E1, ENOSF1, KCTD14, CXCR4, TMEM223, PGM5-AS1, COL16A1, SLC22A5, KCNJ8, PCBP4, UBA7, CFAP57, RGR, CYYR1, COL11A2, HYAL2,
FHIT, RPP25L, PCCA, TNFRSF6B, CCDC25, TYK2, HDDC2, SNHG32, HEPH, ANXA2P3, CCDC22, BLVRB, PHF10, KCNQ1DN, SLC22A14, GSTZ1, TMED7, HLA-G, RIC1, AIPL1, ABHD11, POFUT2, MOB3C, ERMN, FIRRM,
TRPV4, COL11A1, UQCC3, OTX1, SLC71A2, MSN, FYB2, KDELR2, TENT5A, LEPR, SETDB1, SCYL3, MLEC, PEBP4, MMP9, PSMB1, OSTCP1, ADAM10, PMPCB, PRR13, OR5K1, GALNT2, FNDC3B, GHDC, MRPS18B,
TESK2, IHO1, CHCHD10, KLHL3, LOC79999, ANXA2, MS4A15, TMEM235, PLOD3, ACSF3, GPR146, UGT3A2, KRT80, SURF4, IFT172, CYP27C1, SLC16A10, TIMM13, PCP2, KCNQ1OT1, MOV10, TLR6, POFUT3, ZSWIM1, MANSC4,
OR9Q2, APOB, TMEM86A, CCR2, BCAT2, SPATA45, PTGER4P2-CDK2AP2P2, LMNA, KLF5, LOC728024, MPZL2, RRBP1, CALU, ERMAP, SP5, CDH11, TIE1, RPS12, PGM5, CCL13, SPO11, ITGBL1, BARHL2, TBC1D22A, SAT2,
IL10RB-DT, NCOR2, HEXA, TEAD2, BLMH, GALNT12, CASP8, DEFB119, GDF11, QPCTL, RAD52, DAD1, HLA-DQA2, ACSS1, CHST6, TMEM184B, PLXNB2, HLA-DRA, GFER, IMPDH2, NPS, IL10, KIF7, SNHG8, SIX6,
SPACDR, MGAT4A, EIF1, CALD1, DDX27, ALG8, LPGAT1, SLC31A1, HEXIM1, RHOC, TMEM42, TMEM217, HMCN1, PSME1, ETS2, C1orf54, CCDC8, B3GLCT, TXNRD3, YAP1, MTHFR, VIPR2, DRICH1, IL18RAP, HLA-F,
SND1, MPO, ALAD, HSPA5, ERP27, CASTOR1, CDK2AP2, FKBP11, LAYN, TMEM139, CD164, LIN28A, AKR7A3, AP5S1, SELENOF, SYTL1, LOC440311, STING1, CCNP, CAPN9, COL6A3, CCDC154, COL9A3, COG7, SP1,
TLCD2, TLCD3A, CRISPLD2, AHSA2P, FAM199X, BCL2L12, PHYHD1, HAAO, CARINH, FAM86C2P, MANBA, FKBP9, GSG1L, PARVA, VIM, CCL18, SQOR, IL15RA, NECAP2, CDNF, VWA1, ITPKB, FOXN3-AS1, PLAC8, CIMAP1C,
DHRS4, MORN1, TTC23, JTB, DSG2, AIRIM, CENPW, CSNK2A2, EVA1B, SLC9B1, PABPC4L, TM6SF2, IFT38, GGACT, IL1R1, ANXA2P1, CYP27B1, METTL27, SLC27A1, TSPAN4, CDAN1, SLC9B1P1, SZT2, CCDC3, DHRS7B,
SCARF2, PLEKHB1, CCIN, IL22RA1, ADAMTS20, DYRK4, TUBGCP5, LOC729652, CHRNA10, TPP1, FAM221B, MAP7D3, HLA-DPB1, ITPRIPL2, THNSL2, MYC, GPRC5A, MED18, TRIM56, ANO2, CPD, BMF, SLC9A1, COL6A2, P4HA2,
TENT5B, RBPMS2, MYL3, IFITM2, TARBP1, FBP1, ENPP2, CRYBB2, RBM47, ZBTB3, HDAC1, LOC341378, ADAMTS19, CTSZ, NPBWR2, EDARADD, IL17RC, CTSC, SLC2A4RG, SLC2A8, TJP1, ELN, MYCBPAP, C11orf52, ZCCHC3,
CFTR, ACSL5, TMEM187, ZNF805, GDF15, EXOC7, CACHD1, C19orf44, SOX7, RUFY1, IFITM4P, F2, SNX12, TOP1MT, C1R, LAMTOR4, PLA2G7, CPS1, IL13RA1, BABAM2, ZSWIM8, PEAK1, USP46-DT, TAPBP, F5,
ZNF252P-AS1, TMCO4, TCN2, HLA-E, HLA-C, RBBP9, GGT1, TM2D1, ENTR1, PLB1, UQCC4, UNK, ADA, PCSK9, PBXIP1, POU2AF1, C8orf58, FAR1, KLHDC8B, VANGL1, TRIM6, PCYOX1, BCL6B, IQCK, ORC5,
CLEC9A, DOCK6, WDR93, ENO1, PPP1R13L, RHEX, HYI, ENKD1, TIFAB, VASP, PARS2, SH3PXD2B, TGFBR3, TPR, RILPL2, TRAF3IP2, RHBDF2, LY6S-AS1, LOC401913, IGF2R, PGLYRP2, FOXL1, EMILIN2, TPBG, PAGR1,
LURAP1L, OR8B8, ORAI1, PIGP, MYO7A, SUMF1, ERBB2, LRPPRC, TONSL, HSPB1, TFEB, TNFSF15, MPV17L2, DIPK2B, SH3TC2, SMOX, PARP12, TFF3, DNAJB6, DNAJC4, CTSF, FAM227B, TCTN1, UQCC5, LOC100289361,
PROM1, SERPINB6, PRDX4, FAM25C, DYNLRB1, ALDH16A1, LRRC32, DAP3, PLIN3, WASF2, UNC119B, A2M, CUL7, KCNJ15, MTR, DBP, ICMT, OCLN, MYDGF, CLEC1A, UGT2A3, TBC1D1, ITGAE, CLPTM1L, WDR24,
RPL3P2, SYPL1, GLB1L, BCKDK, TNN, CCS, CAPS, COPZ2, TRABD, TMEM45A, CTNS, TMEM115, PLAAT3, CEBPD, POLD4, ELP6, CSTA, VWA8, SAXO5, TYSND1, ZNF483, NFRKB, TNS3, STEAP3, TOM1L1,
KCNIP4, ISLR, TMEM174, EMC10, FAAH2, CMTM6, TMED1, GUCY2C, POFUT4, LTBP4, TMEM88, VASN, ZNF106, POLR2L, ANGPTL7, SIX4, DHX8, MCM9, TASOR2, SYNJ2, TMEM39A, STX17-AS1, TMC1, TPTE2P6, C11orf21,
SPATS1, CRTAP, KANSL3, STOM, GBA1, SBSPON, UCA1, GLT8D1, RAX, NRTN, TPCN1, GHR, ALG1L1P, PLXNB1, CD3D, LGALS8-AS1, RPN1, HMBS, CMTM7, GCNT1, ALDH4A1, DHRS4L1, DEFB1, ACOT9, RCC1L,
MBTPS1, TAAR6, TRMT112P6, FAHD2B, DND1P2, CRYAA, CXCL16, NSUN4, PGAM5, DNPH1, RBP1, CREB3L4, TMEM14C, ABCC6, FHL5, VDR, SRARP, C9orf43, MARVELD2, ZBTB7B, RPL17P50, APOL4, ARL6IP5, KRT7, GGT2P,
TBL2, TPI1P2, SLC25A35, OR2A1, TSGA10, NT5C, HSD3B7, RUSC1-AS1, L3MBTL2, GABRP, LINC01001, ZNF593, SELENOO, ABCB6, ZDHHC1, PPIC, SARDH, ID1, MFRP, CTSV, NOP9, DNMT3A, LTB, LRRC8E, ANAPC16,
NOD1, RASEF, KRT16P2, MSX1, CDH19, KIAA1210, BFAR, FUT3, DSCR10, APLNR, MAPKAP1, VARS2, TST, ECHDC2, NDUFV3, CHRDL2, LOC284837, ARHGEF37, OTC, CCDC40, SLC38A12, SFXN4, BLTP2, STRIP2, FZD10-AS1,
FKBP10, NCKAP5, YIPF1, TMEM107, COLEC11, C5orf15, SLC7A8, RSPO2, CFAP157, PIGM, CCDC102A, ECM1, PRKD2, ADORA2B, GALNT3, CD72, NID2, TMEM138, LIPA, STK36, TMEM101, FSCN2, LINGO4, PITX2, APOH,
CIAO1, ZIC5, SLC10A7, APOBEC3C, USHBP1, ARHGAP42, CCNDBP1, PHF7, LRP5L, DELE1, VOPP1, PIGB, MAP4K2, TMEM201, MLYCD, SIX1, LPIN3, SLC25A3, PRODH, RFESD, LY96, PRELP, PGC, NDUFB10, C22orf15,
SLC25A38, LMAN1, B9D1, PTCD1, CCL20, RSPO3, CCDC57, ANKRD13A, ORMDL2, CCDC88B, AGPAT3, PAPSS2, HEYL, HSF1, PRAME, UBR4, HRCT1, CYP7B1, OTOS, NTF3, ATP10D, C1QTNF12, PIBF1, TMEM141, C1S,
MLNR, CNKSR3, THAP7-AS1, HLA-B, PRMT7, DCAF8, URB1-DT, PIGW, CCR5, GAGE6, EMC9, RPL22L1, SLC12A7, LRATD2, BAG3, GLMP, ANKRD22, HRC, SULT1A3, CARMIL1, NPHP1, WIPI1, PCDHB6, SLC2A11, ARL17B,
HLA-DQB1, LAPTM4A, SLC60A2, MRPL10, TMEM37, SDC4, USP40, LOC729305, CENATAC, HSD17B1, HSD17B10, LOC730234, IER2, RTEL1, THADA, PHAF1, TBC1D2, ENTREP3, SLC22A3, IGFBP4, PRMT9, PTRH1, ESAM, PRDM5, PTCD2,
ALG5, IFITM3, SLC41A1, ARMCX1, VAMP3, SERPINB1, FBXL7, RAB32, FOXF1, COL25A1, RCN3, ZNRF3, DRG2, NHLRC2, PAX6, SOX8, CRABP2
